Gene set: BIOCARTA_ETS_PATHWAY
Species: Homo sapiens
Database: MSigDB 2026.2.Hs, BioCarta pathways
Description: METS affect on Macrophage Differentiation. Terminal differentiation of cells is often accompanied by repression of cellular proliferation, suggesting that there is a mechanism by which these cellular functions are coordinated. Macrophage differentiation is one model system in which this occurs; as macrophages differentiate, they also stop proliferating. Transcriptional regulation plays a key role in cell cycle progression as well as many differentiation processes. Ras stimulates cell cycle progression in part through Ets transcription factors that bind to cell cycle regulatory genes to activate their expression. Ets transcription factors also help to induce early macrophage differentiation. The activation of Ras signaling by M-CSF activates transcription of genes involved in differentiation through the coordinate expression of both Ets factors and AP-1. Other genes involved in cell cycle regulation involved the coordinate action of E2F-1 and Ets transcription factors. Mets is a factor related in sequence to Ets2 that is upregulated during macrophage differentiation. Increased expression of the Mets protein during macrophage differentiation allows the creation of heterodimers with DP103 to act as transcriptional repressors of cell cycle progression genes, recruiting corepressor to promoters they interact with. DP103 is a gene previously identified as an RNA helicase involved in RNA processing that interacts with EBNA factors from Epstein Barr Virus. The transcriptional repression involving Mets with DP103 is selective, and does not involve all Ets regulated genes. While cell cycle genes are repressed by Mets, other gene activated by Ets factors such as those involved in differentiation are not repressed by Mets. The transcriptional repression by Mets also involved members of the Rb family of tumor suppressors, such as p107 and p130. This requirement for additional factors involved in regulating proliferation may allow for another level of control on cell proliferation and coordination with differentiation.

Members (17):
- CSF1 (colony stimulating factor 1)
- CSF1R (colony stimulating factor 1 receptor)
- DDX20 (DEAD-box helicase 20)
- E2F1 (E2F transcription factor 1)
- E2F4 (E2F transcription factor 4)
- ETS1 (ETS proto-oncogene 1, transcription factor)
- ETS2 (ETS proto-oncogene 2, transcription factor)
- ETV3 (ETS variant transcription factor 3)
- FOS (Fos proto-oncogene, AP-1 transcription factor subunit)
- HDAC2 (histone deacetylase 2)
- HDAC5 (histone deacetylase 5)
- HRAS (HRas proto-oncogene, GTPase)
- JUN (Jun proto-oncogene, AP-1 transcription factor subunit)
- NCOR2 (nuclear receptor corepressor 2)
- RBL1 (RB transcriptional corepressor like 1)
- SIN3A (SIN3 transcription regulator family member A)
- SIN3B (SIN3 transcription regulator family member B)
